# PMC4408933 F3

Organism: Homo sapiens
Source: Enrichr library PFOCR Pathways 2023
Set type: genes read from a pathway figure of a published paper
Resource: https://pfocr.wikipathways.org/

Genes (10):
AGRP, G6PC1, LEPR, MTOR, NPY, PPARA, SOCS3, STAT3, TRADD, TRAF2

Study: PMC4408933
